Organism: Danio rerio
Source: Gene Ontology annotations
Aspect: biological process
Evidence codes: ISS sequence or structural similarity

Genes annotated directly (1):
- nudt18 (nudix (nucleoside diphosphate linked moiety X)-type motif 18): involved in, ISS

GO term: dADP catabolic process
The chemical reactions and pathways resulting in the breakdown of dADP, deoxyadenosine diphosphate (2'-deoxyadenosine 5'-diphosphate).
Identifier: GO:0046057
Synonyms: dADP breakdown; dADP catabolism; dADP degradation
Parent terms: is a purine deoxyribonucleotide catabolic process; is a purine deoxyribonucleoside diphosphate catabolic process; is a deoxyribonucleoside diphosphate catabolic process; is a dADP metabolic process
